Transcription factor: FOXK2 (forkhead box K2) (part 2 of 3)
Species: Homo sapiens
Database: UniBind robust binding sites
Method: ChIP-seq peaks with a well-placed motif match, within 1000 bases of a transcription start site; from most of the collection's experiments

Genes with a site, most supported first, continued:
ENSG00000287886 ENSG00000236352 RAE1 TUBB1 FAM217B PPP1R3D MTG2 ENSG00000289537 ADRM1 AL357033.3 DIDO1 GID8 PPDPF HSPA13 SAMSN1 LOC105372738 HEMK2 ENSG00000156273 GRIK1-AS3 SOD1 ENSG00000234509 URB1 ENSG00000256073 CFAP298 CFAP298-TCP10L
GART SON ITSN1 CRYZL1 ENSG00000237945 LOC124905013 ENSG00000159216 SETD4 MORC3 AP000692.2 CLDN14-AS1 ENSG00000289221 VPS26C AP001412.1 KCNJ6 DSCR4 DSCR8 GET1 ENSG00000227406 GET1-SH3BGR UBASH3A AP001625.2 WDR4 MIR6070 ENSG00000289546
SLX9 LINC01547 ADARB1 C21orf58 PCNT LOC128092249 XKR3 ADA2 BCL2L13 MIR648 PEX26 AC016027.1 ENSG00000288683 UFD1-AS1 C22orf39 COMT TXNRD2 DGCR8 TRMT2A RANBP1 LINC00896 ZNF74 SNAP29 PI4KA CRKL
CCDC116 AP000553.9 RNA5SP493 ENSG00000289564 PPM1F ENSG00000227710 IGLV6-57 ZNF280A PRAME PRAME-AS GUCD1 MYO18B HPS4 SRRD THOC5 ENSG00000289846 MORC2 TUG1 SELENOM PIK3IP1 ENSG00000228839 LINC01399 Z82244.2 Z82244.1 APOL2
MYH9 EIF3D MPST TST CYTH4 MAFF CSNK1E DDX17 GTPBP1 PDGFB TAB1 MIEF1 ATF4 GRAP2 TNRC6B ENSG00000261202 ADSL ENSG00000284431 MRTFA MIR4766 RBX1 EP300 MIR1281 RANGAP1 DESI1
XRCC6 SREBF2 CENPM POLDIP3 Z93241.1 RNU12 CYB5R3 LINC00898 EPIC1 ARSA ENSG00000289244 TRNT1 CRBN ENSG00000144455 ITPR1 ITPR1-DT LOC105376944 RAD18 SETD5 THUMPD3-AS1 MTMR14 OGG1 CHCHD4 TMEM43 XPC
LSM3 SLC6A6 CAPN7 HACL1 BTD SGO1 ENSG00000231304 ENSG00000223791 NR1D2 NKIRAS1 THRB ENSG00000228791 TOP2B NGLY1 OXSM CMTM6 CNOT10 MLH1 EPM2AIP1 VILL PLCD1 ACVR2B ACVR2B-AS1 WDR48 SCN11A
LOC105377035 SLC25A38 ENSG00000223797 RPL14 ZNF620 LOC124906232 ENSG00000186448 ENSG00000233509 KIAA1143 KIF15 LZTFL1 AC099782.2 SETD2 KIF9 KLHL18 ENSG00000280173 ENSG00000164053 AC134772.1 CELSR3 ENSG00000228350 IP6K2 WDR6 IMPDH2 AC137630.3 QARS1
USP19 USP4 RASSF1 RASSF1-AS1 AC096920.1 DCAF1 RPL29 POC1A TWF2-DT TWF2 GNL3 PBRM1 NEK4 CCDC66 TASOR ARF4 ENSG00000272146 PSMD6 TMF1 ARL6IP5 MITF FOXP1 CCDC137P1 AC112219.2 RNU1-62P
GXYLT2 GBE1 CGGBP1 C3orf38 PROS1 CLDND1 CLDND1-AS1 CPOX ENSG00000184220 TBC1D23 AC129803.1 TMEM45A ADGRG7 TFG SENP7 PCNP RPL24 ENSG00000244119 CEP97 CBLB ENSG00000288848 ENSG00000239828 BBX LINC01215 GTPBP8
AC074044.1 RMP64 NEPRO-AS1 USF3 ZBTB20 AC026341.1 ENSG00000288896 COX17 RABL3 GTF2E1 GOLGB1 ENSG00000288868 FAM162A MIX23 WDR5B ENSG00000242531 WDR5B-DT KPNA1 LOC107984000 HSPBAP1 SEC22A UMPS ENSG00000288713 MIR6825 MIR7976
TPRA1 MCM2 ABTB1 RAB7A CNBP LOC105374101 COPG1 H1-10 ENSG00000206417 MBD4 IFT122 ATP2C1 TOPBP1 ENSG00000291042 MSL2 ENSG00000214283 PIK3CB LINC01391 FOXL2 FOXL2NB COPB2 COPB2-DT SLC25A36 ENSG00000249540 TFDP2
XRN1 AC018450.1 DIPK2A PLSCR1 HLTF HLTF-AS1 AC093001.2 RNF13 MBNL1 P2RY1 RAP2B AC117394.2 ENSG00000289885 DHX36 SSR3 LEKR1 LINC00881 ENSG00000289409 RSRC1 TRIM59 TRIM59-IFT80 PDCD10 SERPINI1 GOLIM4 MECOM
SEC62 FHL1P1 ECT2 AC117465.1 PIK3CA PIK3CA-DT ACTL6A NDUFB5 MRPL47 ENSG00000288698 TTC14 TTC14-DT AC084211.1 DCUN1D1 MCCC1 ENSG00000289859 KLHL24 PARL RPSAP31 ENSG00000283765 AP2M1 ALG3 EEF1AKMT4 EEF1AKMT4-ECE2 EIF4G1
AC107294.1 AC107294.3 LIPH SENP2 ETV5 CCDC50 UTS2B OPA1 EEF1A1P23 ENSG00000229155 LINC02026 ENSG00000231770 PPP1R2 AC069213.1 APOD TNK2 TFRC TM4SF19 ENSG00000273331 UBXN7 SMCO1 AC092933.2 PIGX CEP19 NCBP2
NCBP2AS2 ENSG00000233487 DLG1 SLC26A1 FGFRL1 MXD4 RNF4 NOP14 GRK4 TMEM128 ENSG00000289032 LYAR ZBTB49 TBC1D14 AC097382.3 ACOX3 TRMT44 CPEB2-DT CPEB2 ENSG00000283219 LAP3 MED28 MED28-DT NCAPG DCAF16
LCORL PI4K2B SEPSECS ENSG00000281501 TBC1D19 STIM2 STIM2-AS1 LINC01258 SMIM14 SMIM14-DT UBE2K RHOH LINC02265 TMEM33 ENSG00000249771 SCFD2 CHIC2 ENSG00000287534 CEP135 AASDH ENSG00000269921 PAICS POLR2B YTHDC1 UTP3
ADAMTS3 ANKRD17 RASSF6 CXCL8 CCNI ENSG00000289496 CNOT6L ENSG00000289379 MRPL1 ANTXR2 RASGEF1B HNRNPD ENSG00000272677 SEC31A THAP9 THAP9-AS1 COPS4 COQ2 HELQ ABRAXAS1 WDFY3 WDFY3-AS2 AFF1 C4orf36 ENSG00000284968
FAM13A TIGD2 STPG2 RAP1GDS1 ENSG00000214559 ENSG00000289532 EIF4E DAPP1 DNAJB14 MANBA UBE2D3 CISD2 SLC9B1 CENPE GSTCD INTS12 GIMD1 HADH CYP2U1-AS1 OSTC ELOVL6 LINC02945 ENSG00000243280 AP1AR ENSG00000260526
ALPK1 SEC24D ARLN EXOSC9 BLTP1 BBS12 ENSG00000224786 AFG2A NUDT6 LOC124900774 SPRY1 LOC105377411 HSPA4L PGRMC2 LOC101927259 AC078850.2 JADE1 PES1P1 AC015631.1 SLC7A11 ELF2 ENSG00000288785 ENSG00000290022 MAML3 GAB1
ENSG00000151611 PRMT9 MND1 PPID RAPGEF2 TMEM192 MSMO1 CLCN3 HMGB2 ENSG00000288728 SAP30-DT SAP30 FBXO8 CEP44 MIR4276 HPGD ENSG00000251584 SPATA4 ENSG00000289520 AGA WWC2-AS1 CDKN2AIP ING2-DT ENSG00000271538 AC084871.1
MIR3945HG LRP2BP ANKRD37 MTNR1A ENSG00000272297 LOC124900931 MRPL36 ICE1-DT MED10 ENSG00000287031 NSUN2 SRD5A1 AC116361.1 ENSG00000271980 CMBL MARCHF6-DT MARCHF6 LINC02212 C5orf22 DROSHA GOLPH3 ENSG00000272086 MTMR12 TARS1 AMACR
ENSG00000289791 RAI14 DNAJC21 SKP2 LMBRD2 NADK2 NIPBL-DT NIPBL RICTOR PRKAA1 ENSG00000288911 CARD6 FBXO4 AC008875.3 ENSG00000289206 ANXA2R ANXA2R-AS1 PAIP1 NDUFS4 ARL15 ENSG00000288957 ENSG00000249069 IL6ST IL6ST-DT ANKRD55
LOC101928505 ERCC8 NDUFAF2 KIF2A ENSG00000288643 DIMT1 SREK1IP1 CWC27 TRIM23 TRAPPC13 SHLD3 AC010359.3 SREK1 AC025442.1 MAST4 ENSG00000229666 PIK3R1 ENSG00000248884 CDK7 CCDC125 TAF9 AK6 RAD17 MCCC2 TNPO1
ENSG00000249085 AC008972.1 FCHO2 ENSG00000272081 POC5 IQGAP2 S100Z AGGF1 ENSG00000285000 JMY LOC124901013 THBS4-AS1 SSBP2 RPS23 ENSG00000205464 COX7C TMEM161B TMEM161B-DT AC123595.1 AC123595.2 ARRDC3-AS1 ARRDC3 RHOBTB3 ERAP1 CHD1
LOC100289230 FAM174A FAM174A-DT MACIR ENSG00000289260 PJA2 TMEM232 WDR36 AC008572.1 STARD4-AS1 STARD4 APC DCP2 PGGT1B AC008494.3 TMED7 TMED7-TICAM2 ARL14EPL COMMD10 ENSG00000271918 CEP120 CSNK1G3 ENSG00000288766 RAPGEF6 FNIP1
ENSG00000273217 ENSG00000279584 RAD50 TH2LCRR AFF4 ZCCHC10 ENSG00000287054 CDKL3 UBE2B ENSG00000273345 JADE2 CAMLG DDX46 CTB-1I21.1 FAM13B ENSG00000246323 RNU6-1148P BRD8 CDC23 CDC25C HSPA9 SIL1 SNORA74D MATR3 STING1
LOC124900193 PURA EIF4EBP3 TMCO6 IK NDUFA2 MIR3655 VTRNA1-1 ENSG00000292256 VTRNA1-2 VTRNA1-3 TAF7 ENSG00000288095 GNPDA1 RBM27 RBM27-POU4F3 GRPEL2 ENSG00000285736 PCYOX1L ENSG00000253618 MIR145 SLC26A2 RBM22 TNIP1 ENSG00000289970
MFAP3 FAM114A2 FAXDC2 CNOT8 GEMIN5 MRPL22 EBF1 LINC02202 SLU7 PTTG1 MAT2B PANK3 LCP2 LINC01366 ENSG00000288615 NPM1 DUSP1 LOC105377730 ENSG00000289170 CREBRF BNIP1 ENSG00000253172 STC2 KIAA1191 RNF44
MXD3 ENSG00000279821 NHP2 ENSG00000289726 SQSTM1 MGAT1 ENSG00000280161 LINC00847 HEIH ZFP62 AC008443.9 ENSG00000233937 DUSP22 ENSG00000287265 EXOC2 ENSG00000271727 WRNIP1 SERPINB1 MIR4645 LINC01011 RIPK1 ENSG00000272277 TUBB2A LINC02525 AL138831.2
ENSG00000288904 ECI2 ECI2-DT AL136309.4 FARS2 LYRM4 ENSG00000279368 LOC105374901 AL136361.1 SSR1 RIOK1 CAGE1 TFAP2A-AS2 PAK1IP1 C6orf52 MAK ERVFRD-1 HIVEP1 PHACTR1 LOC100130357 SIRT5 NOL7 ENSG00000261071 MCUR1 RNF182
ENSG00000234261 JARID2 JARID2-AS1 ENSG00000287626 ENSG00000232947 FAM8A1 ENSG00000286885 DEK E2F3 CDKAL1 C6orf62 LINC02828 ENSG00000288851 LINC02980 H4C2 H4C3 H2BC4 ENSG00000291336 ENSG00000291338 H2BC5 ENSG00000289117 ENSG00000283064 H2AC7 H2BC7 ENSG00000282988
H4C5 H2BC8 H2AC8 H1-3 H4C8 ENSG00000289447 LOC101928743 BTN2A2 BTN3A1 HMGN4 LOC105374988 ZNF322 H2BC11 H2AC11 H4C9 ENSG00000290032 H2BC12 AL021918.3 ENSG00000217862 H4C11 H2BC15 H2AC15 ZSCAN31 ENSG00000290051 ZSCAN12
ENSG00000286819 Z98745.2 ENSG00000224157 TRIM27 GABBR1 POLR1H POLR1HASP ENSG00000278773 LINC02569 ABCF1 ENSG00000290047 ENSG00000237775 DDR1 DDX39B DDX39B-AS1 SNORD84 PRRC2A CSNK2B GPANK1 CLIC1 MSH5 MSH5-SAPCD1 VWA7 HSPA1B ENSG00000289829
SNORD48 SNHG32 ATF6B PRRT1 PPT2 PPT2-EGFL8 LOC100507547 ENSG00000285085 AGPAT1 PBX2 GPSM3 BRD2 AL645941.1 SLC39A7 RNY4P10 RXRB HCG25 ENSG00000289975 PFDN6 WDR46 MIR6834 RGL2 ENSG00000289100 TAPBP DAXX
KIFC1 CUTA SYNGAP1 LEMD2 ATP6V1FP1 ZNF76 FKBP5 C6orf89 CCDC167 ZFAND3 ZFAND3-DT GLO1 KCNK5 TUBBP9 USP49 BYSL MED20 ENSG00000288721 ENSG00000223946 CCND3 TAF8 ATP6V0CP3 CNPY3 ENSG00000287825 KLHDC3
MEA1 CUL7 MRPL2 KLC4 CUL9 YIPF3 POLR1C GTPBP2 LOC124901321 SCIRT HSP90AB1 CENPQ MMUT RHAG LOC730101 CILK1 BAG2 ENSG00000226803 PRIM2 PHF3 ENSG00000227706 AL713998.4 EEF1A1 ENSG00000229862 COX7A2
CDC50A TMEM30A-DT IRAK1BP1 PHIP AL356776.2 LCA5 TENT5A UBE3D TBX18 SLC35A1 AKIRIN2 LOC124901358 MDN1 CASP8AP2 KLHL32 FBXL4 PNISR ENSG00000228506 USP45 ENSG00000284999 PRDM1 RNU6-527P BEND3 SEC63 SNX3
ENSG00000286562 ENSG00000287044 SESN1 CEP57L1 FIG4 AK9 CDK19 REV3L TRAF3IP2-AS1 TUBE1 FAM229B DSE TSPYL1 ENSG00000234117 KPNA5 CEP85L ASF1A SMPDL3A RNF217 CENPW ECHDC1 STX7 SLC18B1 SLC2A12 ENSG00000290029
AHI1 AHI1-DT ENSG00000216519 ENSG00000286646 TNFAIP3 HEBP2 ENSG00000215878 CCDC28A CCDC28A-AS1 CITED2 LOC102723690 VTA1 NMBR AIG1 ENSG00000229017 PEX3 ADAT2 RNA5SP221 ENSG00000257065 ADGB ENSG00000289851 STXBP5-AS1 UST LOC124901426 KATNA1
ULBP1 ZBTB2 MTRF1L SCAF8 MIR1273C TFB1M AL355297.2 MIR4466 TMEM242 ENSG00000271040 SNX9 SRP72P2 AL627422.2 WTAP MRPL18 TCP1 AGPAT4 SFT2D1 LOC100289495 MIR3939 LINC01558 AL135910.1 PSMB1 TBP GPR146
INTS1 ELFN1-AS1 EIF3B CHST12 AC072054.1 WIPI2 TNRC18 ENSG00000290091 ENSG00000235944 ENSG00000291099 RNU6-218P EIF2AK1 ZDHHC4 C1GALT1 ICA1 ENSG00000229970 ENSG00000244239 AC007128.2 TAS2R2 ARL4A ETV1 CRPPA POLR1F ITGB8 TOMM7
ENSG00000286703 IGF2BP3 ENSG00000289109 CYCS HIBADH TAX1BP1 TAX1BP1-AS1 MTURN ENSG00000196295 AVL9 LSM5 NT5C3A BBS9 ENSG00000228015 HERPUD2 HERPUD2-AS1 ANLN MATCAP2 STARD3NL TRGV9 YAE1-DT YAE1 NUDCD3 DDX56 H2AZ2
H2AZ2-DT FASTKD4 HUS1 GRB10 LANCL2 CHCHD2 ZNF138 CRCP ENSG00000290090 TMEM248 POM121 AC211476.2 BAZ1B BUD23 DNAJC30 ENSG00000289059 PHTF2 ELAPOR2 DBF4 SLC25A40 AKAP9 CYP51A1 CYP51A1-AS1 GATAD1 TMBIM7P
PEX1 RBM48 SAMD9 BET1 PDK4 ENSG00000231170 SLC25A13 CCZ1P1 ENSG00000284707 PDAP1 BUD31 ZNF789 ZNF394 ZKSCAN5 ZSCAN25 GJC3 AC004522.3 MCM7 TAF6 CNPY4 TRAPPC14 MIR4658 PPP1R35 PPP1R35-AS1 TSC22D4
LRCH4 FBXO24 MOSPD3 EPHB4 MUC12-AS1 RN7SKP54 TRIM56 FIS1 PMPCB PSMC2 ENSG00000235354 SRPK2 ATXN7L1 NAMPT AC004917.1 LINC02577 ENSG00000243193 HBP1 BCAP29 AC004839.2 CBLL1 CBLL1-AS1 DLD DNAJB9 THAP5
IMMP2L IFRD1 LOC128031837 ENSG00000288640 TMEM168 ENSG00000235945 ENSG00000004866 ST7-OT4 ENSG00000275359 ENSG00000277583 MIR6132 LSM8 ING3 RNA5SP240 CPED1 IQUB NDUFA5 WASL WASL-DT GCC1 ENSG00000289434 RBM28 RNU7-27P HILPDA HILPDA-AS1
ENSG00000273184 ATP6V1F FLNC-AS1 TNPO3 TPI1P2 LOC105375501 KLHDC10 LINC03008 SSMEM1 LINC-PINT MKLN1 MKLN1-AS CHCHD3 RNU6-92P ENSG00000273297 BPGM TMEM140 CNOT4 STMP1 CREB3L2-AS1 TRIM24 ZC3HAV1 UBN2 RNU1-58P SLC37A3
BRAF AC004918.4 SSBP1 WEE2-AS1 ENSG00000286171 AC073140.2 RNY3 ZNF398 ZNF425 ZNF282 ZNF212 ENSG00000288997 ZNF767P KRABD3 ATP6V0E2 KCNH2 CDK5 SLC4A2 CHPF2 NUB1 RHEB RBM33 RBM33-DT AC009403.2 UBE3C
ESYT2 AC004863.1 ENSG00000288985 AC100810.3 CLN8 KBTBD11-OT1 MIR4659B ERI1 TNKS ENSG00000253695 PINX1 FDFT1 AC069185.1 DLC1 ZDHHC2 ASAH1 XPO7 NUDT18 POLR3D TNFRSF10B TNFRSF10B-AS1 CHMP7 BNIP3L SDAD1P1 ESCO2
RNU6-1276P ZNF395 EXTL3 INTS9 HMBOX1 KIF13B SARAF AC044849.1 GTF2E2 UBXN8 WRN PURG ERLIN2 LOC102723701 AP006545.3 STAR NSD3 KAT6A AP3M2 THAP1 ENSG00000286837 FNTA HGSNAT SPIDR MCM4
PRKDC PCMTD1 ENSG00000228801 PLAG1 SDCBP VCPIP1 C8orf44-SGK3 ENSG00000245910 CSPP1 COPS5 TRAM1 LACTB2-AS1 ZBTB10 AC100801.1 ENSG00000253394 TMEM64 RUNX1T1 RBM12B RBM12B-DT RBM12B-AS1 VIRMA VIRMA-DT NDUFAF6 CCNE2 TP53INP1
PLEKHF2 UQCRB UQCRB-AS1 CPQ OSR2 AC016877.3 POLR2K SLEAR ENSG00000202360 ZNF706 AP001330.4 RRM2B ENSG00000246263 UBR5 DCAF13 OXR1 EIF3E NUDCD1 ENY2 PKHD1L1 EIF3H RAD21 RAD21-AS1 MIR3610 MED30
DEPTOR ENSG00000245330 ZHX1 ATAD2 FBXO32 TYW2 NSMCE2 WASHC5 TRIB1 MYC PVT1 MIR1204 MIR1205 ENSG00000229140 ENSG00000224110 NDRG1 TRAPPC9 PTK2 SLC45A4 LINC01300 TSNARE1 GSDMD PYCR3 ZNF623 PLEC
SHARPIN MAF1 HSF1 AC084125.1 TMEM276-ZFTRAF1 PPP1R16A RPL8 MIR6850 COMMD5 ZNF250 SMARCA2 RFX3 ENSG00000232104 ENSG00000288963 RCL1 MIR101-2 AL158147.1 BRD10 MIR4665 UHRF2 AL137017.1 HAUS6 FOCAD FOCAD-AS1 IFT74
IFT74-AS1 RIGI APTX B4GALT1-AS1 AQP3 NOL6 DCAF12 UBAP1 NUDT2 KIF24 GALT ENSG00000258728 IL11RA ATOSB ENSG00000287287 TLN1 ZBTB5 TOMM5 ENSG00000256966 SLC25A51 RNU7-124P ALDH1B1 PABIR1 SMC5 ENSG00000268364
KLF9 ENSG00000289159 LOC101927234 ANXA1 RFK UBQLN1 UBQLN1-AS1 QNG1 ISCA1 TUT7 AL353752.2 CTSL SPTLC1 SUSD3 AOPEP AL157936.1 PTCH1 ERCC6L2-AS1 ERCC6L2 ZNF510 TSTD2 NCBP1 HEMGN AL354726.1 NR4A3
TEX10 SMC2 NIPSNAP3A ELP1 ABITRAM CTNNAL1 EPB41L4B TXN SHOC1 PTBP3 HSDL2 INIP ZNF883 ENSG00000291094 AKNA ATP6V1G1 PSMD5 CUTALP PHF19 NDUFA8 MORN5 LHX6 RBM18 MRRF PTGS1
PDCL ZBTB26 RABGAP1 ENSG00000286718 MAPKAP1 TTC16 PTRH1 ST6GALNAC6 ST6GALNAC6-1 PIP5KL1 SLC25A25 NAIF1 ENSG00000234771 PTGES2 PTGES2-DT DYNC2I2 ZER1 SH3GLB2 ENSG00000204055 LOC124900275 TOR1A ENSG00000224988 EXOSC2 FAM78A TSC1
GFI1B RALGDS RNU6ATAC CCDC187 SEC16A C9orf163 NOTCH1 MAN1B1 MAN1B1-DT TPRN PNPLA7 AL672277.1 ENSG00000169084 ZBED1 LINC00102 TBL1X MSL3 TCEANC GEMIN8 CLTRN ENSG00000285602 CA5BP1 SYAP1 ACOT9 SAT1
SAT1-DT LOC127933115 KLHL15 DYNLT3 RPGR ENSG00000289127 RPS11P7 ENSG00000235685 MED14 ENSG00000234636 DDX3X DUSP21 KDM6A ZNF674-AS1 ZNF674 ENSG00000288759 UBA1 ARAF ELK1 ZNF81 ZNF182 SPACA5 SLC38A5 FTSJ1 TBC1D25
RBM3 AC115618.1 WDR13 GATA1 PIM2 ENSG00000279155 OTUD5 RNU6-722P ENSG00000288908 WDR45 ENSG00000288053 KDM5C HUWE1 PHF8 GNL3L UBQLN2 FAAH2 ENSG00000233661 HEPH IGBP1 FOXO4 NONO OGT PIN4 HDAC8
ENSG00000285547 XIST ENSG00000278039 JPX ENSG00000274430 ENSG00000276784 UPRT ABCB7 MAGT1 GLA HNRNPH2 ARMCX5 ARMCX5-GPRASP2 AL035427.1 AL035427.2 GPRASP3 BEX4 TCEAL8 BEX2 RBM41 AMMECR1 UBE2A RPL39 LOC107985694 NKAP
ENSG00000282933 ENSG00000101883 NKAPP1 LAMP2 CUL4B MCTS1 XIAP STAG2 ENSG00000232412 UTP14A ENSG00000235189 AIFM1 AL139234.1 SLC25A14 ENOX2 PHF6 MOSPD1 MMGT1 SLC9A6 ENSG00000291054 FMR1 FMR1-AS1 ENSG00000274086 EOLA2 EOLA2-DT
HCFC1 TMEM187 FAM3A DKC1 FUNDC2 CLIC2 SPRY3 VAMP7 ENSG00000217801 AL645608.8 AURKAIP1 MRPL20-AS1 ENSG00000272455 TP73 LRRC47 RPL22 PHF13 ENSG00000289914 LINC02606 SLC25A33 CTNNBIP1-AS1 KIF1B CENPS CENPS-CORT AL139424.1
SRM UBIAD1 MAD2L2 AGTRAP KIAA2013 ENSG00000270914 TNFRSF1B LINC02766 DHRS3 AC254633.1 ENSG00000288927 DDI2 ZBTB17 AL355994.3 CPLANE2 SDHB ENSG00000158747 MICOS10 MICOS10-DT ENSG00000270136 TMCO4 RAP1GAP LINC00339 ENSG00000289694 LINC01635
ASAP3 LYPLA2 ENSG00000289835 FUCA1 PNRC2 SRSF10 AL445648.1 RSRP1 AL031432.3 TMEM50A ENSG00000259984 MTFR1L AL020996.1 MIR3917 PDIK1L HMGN2 GPN2 TENT5B WASF2 LOC105376892 AL445490.1 PTAFR SNHG3 SNHG12 SNORA44
SNORA16A TAF12 AL360012.1 RNU11 GMEB1 YTHDF2 ENSG00000289291 AL009181.1 SRSF4 LINC01778 SNRNP40 ZCCHC17 FABP3 AL354919.2 TXLNA CCDC28B LCK SYNC YARS1 TMEM35B ENSG00000284773 SFPQ PSMB2 AL139286.3 SNIP1
AIRIM MACF1 ZFP69B ZFP69B-DT ENSG00000272145 CITED4 AC119677.1 LOC100128362 AL391730.2 LOC100418723 ENSG00000285728 SVBP ZNF691 ZNF691-DT SLC2A1 SLC2A1-DT ATP6V0B ENSG00000285649 LOC107984948 ERI3 PTCH2 UROD HECTD3 TOE1 MUTYH
MMACHC CCDC163 PRDX1 NASP ENSG00000289407 KLHL27 LRRC41 UQCRH NSUN4 TMEM275 MOB3C ENSG00000290081 LINC02808 FAF1 CDKN2C ENSG00000290102 ENSG00000213478 ENSG00000213735 ENSG00000237663 SCP2 CZIB CZIB-DT NDC1 MIR4422HG FGGY
HSD52 RNU6-1177P USP1 ITGB3BP EFCAB7 DNAJC6 ENSG00000290094 DNAI4 ENSG00000289394 DEPDC1 PTGER3 ENSG00000235079 CRYZ TYW3 ZZZ3 ENSG00000213560 RPF1 SPATA1 GNG5 CTBS ENSG00000284882 SSX2IP SYDE2 AC092807.3 ZNHIT6
HS2ST1 KYAT3 RBMXL1 LRRC8B LRRC8D ENSG00000272931 RN7SKP272 ZNF644 BTBD8 RPL5 DIPK1A MIR760 DNTTIP2 GCLM DPYD PALMD AGL TRMT13 SASS6 DBT ENSG00000230287 RTCA ENSG00000224616 DPH5 DPH5-DT
PRMT6 PRPF38B ENSG00000290126 CLCC1 AL356488.2 SCARNA2 SARS1 CELSR2 PSRC1 MYBPHL GNAI3 ENSG00000290117 ST7L CAPZA1 MOV10 PPM1J ENSG00000261595 SLC16A1 LRIG2 LRIG2-DT ATP1A1 AL136376.1 AL358072.1 MAN1A2 HJV
RNVU1-6 ENSG00000233396 AC239799.2 FMO5 BCL9 APH1A MCL1 LOC107985203 RNU6-1309P GABPB2 CDC42SE1 SEMA6C ENSG00000289288 SELENBP1 TDRKH TDRKH-AS1 FLG-AS1 ILF2 INTS3 AL513523.4 GATAD2B LOC101928059 ENSG00000289935 JTB JTB-DT
RAB13 ENSG00000285641 LTAP1 AQP10 ATP8B2 ADAR PMVK AL451085.1 PBXIP1 PYGO2 ENSG00000271380 EFNA1 GBA1LP GBA1 SCAMP3 PKLR ENSG00000203761 SYT11 RIT1 LAMTOR2 IQGAP3 PRCC SH2D2A SPTA1 OR6N1
ACKR1 LINC01133 F11R USF1 ENSG00000289121 PFDN2 NIT1 PPOX ENSG00000290115 B4GALT3 TOMM40L MIR5187 MPZ SDHC CFAP126 ENSG00000288670 UAP1 TMCO1 ENSG00000224358 POGK TADA1 RPS17P6 CREG1 TIPRL SFT2D2
BLZF1 NME7 SELL PRRC2C PIGC C1orf105 SLC9C2 ENSG00000224968 FAM20B TOR3A ABL2 ENSG00000230124 MR1 ENSG00000289573 ENSG00000228918 NPL DHX9 ENSG00000287808 COLGALT2 GS1-279B7.1 ODR4 LINC01036 RGS2 UCHL5 ASPM
DENND1B C1orf53 DDX59 DDX59-AS1 TMEM9 LMOD1 RNPEP ENSG00000232296 LGR6 UBE2T CYB5R1 ENSG00000288925 BTG2 BTG2-DT ENSG00000236035 ENSG00000225063 RAB7B C1orf116 PFKFB2 YOD1 C4BPB ENSG00000288738 PACC1 AC092803.1 AC092803.4
NSL1 TATDN3 IARS2 RAB3GAP2 HLX HLX-AS1 TP53BP2 ENSG00000288999 NVL WDR26 SRP9 SDE2 ENSG00000289341 LINC01703 LIN9 COQ8A CTSBP1 TRIM11 AL139288.1 H2BC27P RNF187 ENSG00000279306 RAB4A RAB4A-AS1 LINC01132
AL732292.2 SNORA14B TOMM20 ARID4B GGPS1 B3GALNT2 GNG4 LYST AL359259.1 ENSG00000224727 ENSG00000289439 DESI2 COX20 BX323046.2 RNU6-1283P RPL7AP82 SCCPDH AHCTF1 ENSG00000290683 TRIM58 OR2T10 SH3BP5L MIR3124 ZNF672 ZNF692-DT
LINC00200 PFKP AKR1E2 GDI2 AL596094.1 MIR3155A MIR3155B PFKFB3 TAF3 LOC124902542 USP6NL ECHDC3 CDC123 NUDT5 ENSG00000227175 PRPF18 DCLRE1C MINDY3 RSU1 LOC105376435 ARL5B PIP4K2A OTUD1 AL512603.2 ARHGAP21
RN7SKP241 PDSS1 SELENOOLP ENSG00000279212 ABI1 ACBD5 ZNF438 AL359546.1 HMGB1P7 EPC1 ITGB1 ITGB1-DT ZNF25 ZNF25-DT ZNF33A ZNF37A ENSG00000283930 ZNF239 GDF2 TMEM273 ENSG00000279863 CISD1 CCDC6 RHOBTB1 LOC107984236
CTNNA3 DDX21 SRGN ADAMTS14 PSAP ASCC1 ANAPC16 NUDT13 SEC24C LOC124902453 DUSP13B ZNF503-AS1 ANXA11 MAT1A CCSER2 RPP30 HECTD2 TNKS2 TNKS2-DT FGFBP3-AS1 ENSG00000252993 HHEX SLC35G1 NOC3L ZNF518A
PIK3AP1 FRAT1 ZDHHC16 EXOSC1 AVPI1 R3HCC1L ENTPD7 AL133353.1 ERLIN1 BLOC1S2 SCD ENSG00000231188 NDUFB8 ENSG00000255339 SEMA4G TLX1 TLX1NB BTRC C10orf95-AS1 SUFU TRIM8 ARL3 NT5C2 TAF5 ITPRIP
ADD3 ADD3-AS1 LOC105378482 GPAM ZDHHC6 VTI1A NHLRC2 DCLRE1A TRUB1 FAM204A LINC00867 SFXN4 GRK5 INPP5F WDR11 WDR11-DT ENSG00000226864 FAM24B C10orf88B C10orf88 LHPP C10orf143 BET1L RIC8A IFITM3
AC136475.5 LOC124906938 PHRF1 MRGPRE ZNF195 PGAP2 TRIM68 TRIM6 TRIM6-TRIM34 TRIM5 TRIM22 FHIP1B CNGA4 TAF10 TPP1 AC091564.6 ZNF215 AC087280.2 EIF3F IPO7 FAR1 ENSG00000254791 PSMA1 ENSG00000256206 SOX6
NUCB2 LDHA NAV2-AS3 AC090707.2 ELP4 IMMP1L HIPK3 ENSG00000284969 FBXO3 NAT10 CAT TRIM44 RAG1 TRAF6 ENSG00000280331 IFTAP RAG2 API5 TTC17 AC087276.2 PEX16 ENSG00000255007 ATG13 HARBI1 PACSIN3
NR1H3 ACP2 SPI1 PTPMT1 FNBP4 NUP160 CNOT12 TIMM10 YPEL4 SELENOH ENSG00000254732 CTNND1 ENSG00000289621 LINC02739 STX3 MS4A6E CCDC86 AP000777.2 VPS37C VWCE CPSF7 SDHAF2 ENSG00000256591 LOC105369329 FADS3
BEST1 AP003064.1 ENSG00000289562 UBXN1 TTC9C HNRNPUL2 HNRNPUL2-BSCL2 TAF6L AP001160.2 TMEM179B AP001160.3 SLC3A2 SNHG1 SNORD25 SNORD27 SNORD26 OTUB1 DNAJC4 AP005273.1 SLC22A11 CDC42BPG TM7SF2 AP003068.1 POLA2 ENSG00000285816
AP000944.6 MALAT1 AP000769.2 TALAM1 LTBP3 MUS81 PACS1 AP006287.2 B4GAT1 B4GAT1-DT LOC124900311 RBM4 RBM4B ANKRD13D AP001885.2 RPS6KB2 AIP PITPNM1 ENSG00000283257 KMT5B PPP6R3 ENSG00000255606 DHCR7 DHCR7-DT RNF121
XNDC1N XNDC1N-ZNF705EP-ALG1L9P LAMTOR1 ANAPC15 CLPB ENSG00000256007 ATG16L2 ENSG00000285693 FCHSD2 ENSG00000289625 P2RY6 ENSG00000280269 PGM2L1 AP001372.1 POLD3 SPCS2 XRRA1 MIR326 ARRB1 SERPINH1 EMSY EMSY-DT LINC02757 CLNS1A PRCP
DDIAS EED ENSG00000288809 HIKESHI LOC101929174 CCDC82 JRKL ENSG00000255679 LINC02737 ENSG00000255502 BIRC2 ENSG00000288833 RPL21P96 DYNC2H1 ALKBH8 POGLUT3 PPP2R1B CFAP68 FDXACB1 ENSG00000258529 ZW10 ZPR1 SIK3 AP000936.1 JAML
ATP5MG AP001267.1 ENSG00000285827 ARCN1 AP003392.4 DPAGT1 ENSG00000289124 CBL SC5D AP001804.1 EI24 DDX25 PUS3 ST3GAL4 GSEC NFRKB APLP2 SNX19 VPS26B NCAPD3 KDM5A ENSG00000289832 ITFG2 ITFG2-AS1 ENSG00000258325
CRACR2A ENSG00000283138 AC005906.2 SCNN1A TAPBPL CD27-AS1 NCAPD2 MRPL51 ENSG00000255966 CHD4 ENSG00000285238 ZNF384 ENSG00000289303 MLF2 PTMS RBP5 CLSTN3 AC018653.3 NECAP1 ENSG00000279865 RIMKLB AC006581.1 SMIM10L1 AC134349.1 DUSP16
PLBD1 PLBD1-AS1 WBP11 C12orf60 STRAP EPS8 DNAI7 ETFRF1 TM7SF3 ENSG00000233381 ETFBKMT DNM1L YARS2 AC087588.3 ABCD2 TMEM117 PLEKHA8P1 ANO6 SLC38A1 SLC38A2 PCED1B-AS1 AC004241.4 ENSG00000269514 KANSL2 CCNT1
TUBA1A AC020612.3 AQP6 SMARCD1 CERS5 LARP4 ATF1 TMPRSS12 RN7SL519P TMT1A ENSG00000289695 SLC11A2 TFCP2 DAZAP2 ANKRD33 CSAD ZNF740 RARG PRR13 ENSG00000257379 TARBP2 AC023509.3 HOXC9 HOXC-AS1 HOXC5
ENSG00000289854 NCKAP1L ERBB3 PA2G4 MYL6 MYL6B-AS1 SMARCC2 AC073896.4 PAN2 STAT6 LRP1 NXPH4 COXFA4L2 R3HDM2 R3HDM2-DT LOC124902947 MBD6 DDIT3 CDK4 RXYLT1 LEMD3 LOC124902953 LINC02454 HELB LINC02420
ENSG00000257818 YEATS4 ENSG00000279551 PTPRB TSPAN8 RAB21 GLIPR1L2 KRR1 ENSG00000258125 LINC02391 ENSG00000257345 LOC105369908 ENSG00000257512 MRPL42 TMCC3 VEZT FGD6 LTA4H CFAP54 RNU4-41P TMPO TMPO-AS1 SLC25A3 APAF1 IKBIP
ACTR6 AC063948.1 WASHC3 PARPBP IGF1 TXNRD1-AS1 NOPCHAP1 APPL2 AC078874.1 TCP11L2 POLR3B RIC8B ENSG00000257545 TMEM263-DT PRDM4 CMKLR1 SART3 ENSG00000257221 CORO1C USP30 MVK MMAB ANAPC7 GPN3 FAM216A
PPTC7 SH2B3 HECTD4 PTPN11 SLC8B1 ENSG00000257359 RBM19 AC009387.1 RNFT2 FBXW8 TAOK3 PXN-AS1 RNU4-1 MLEC C12orf43 P2RX7 LOC124903037 RNF34 ORAI1 AC084018.2 TIALD MLXIP ENSG00000289831 RSRC2 KNTC1
